Set: Abnormal Purkinje Cell Morphology MP:0000877
Species: Mus musculus
Database: Enrichr library MGI Mammalian Phenotype Level 4 2024
Set type: genes associated with a phenotype
Resource: http://www.informatics.jax.org/

Genes (72):
Rreb1, Atm, Naglu, Gm2a, Scyl1, Ncoa1, Adamts4, Ip6k3, Grid2, Ccnd2, Kcnj6, Arcn1, Btbd9, Gnpat, Trpc3, Ube4b, Bmi1, Slc1a3, Glrb, Thrb, Abcd2, Vim, Fgf17, Enho, Atxn2,
Mapk8ip2, Idua, Sparcl1, Map1a, Atxn3, Sgce, Cp, Cacna1a, Ugt8a, Rb1, Fa2h, Map2, Reln, Cntnap1, Pex2, Marveld1, Unc5c, Chmp1a, Ap4b1, Lrp8, Skor2, Phyhipl, Rpl27a, Gas1, Pitpna,
Rmdn3, Acbd5, Atp7a, Sptbn2, Arsg, Camk4, Fmr1, Map1b, Sil1, Ireb2, Rora, Coq8a, Myh10, Sun1, Cacna2d2, Herc1, Galt, Arsa, Npc1, Hgsnat, Als2, Tpp1
